Compound: CIANIDANOL
Species: Homo sapiens
Database: Probes & Drugs

Targets (37):
- PTGS2 (prostaglandin-endoperoxide synthase 2): biochemical pActivity 4.03
- CA2 (carbonic anhydrase 2): inhibitor
- SOST (sclerostin): biochemical pActivity 5.76
- RAD51 (RAD51 recombinase): biochemical pActivity 5.39
- CA4 (carbonic anhydrase 4): inhibitor; biochemical pActivity 5.25
- GAA (alpha glucosidase): biochemical pActivity 4.65
- NPSR1 (neuropeptide S receptor 1): biochemical pActivity 4.5
- PMP22 (peripheral myelin protein 22): biochemical pActivity 4.07
- RECQL (RecQ like helicase): biochemical pActivity 4.55
- CA3 (carbonic anhydrase 3): biochemical pActivity 5.34
- DHODH (dihydroorotate dehydrogenase (quinone)): cellular pActivity 4.0
- APEX1 (apurinic/apyrimidinic endodeoxyribonuclease 1): biochemical pActivity 4.8
- CA1 (carbonic anhydrase 1): inhibitor; biochemical pActivity 5.17
- PPO3: biochemical pActivity 7.19
- ALDH1A1 (aldehyde dehydrogenase 1 family member A1): biochemical pActivity 4.55
- MTNR1B (melatonin receptor 1B): cellular pActivity 4.33
- CA9 (carbonic anhydrase 9): inhibitor
- PPO1: biochemical pActivity 7.19
- BLM (BLM RecQ like helicase): biochemical pActivity 4.55
- CA12 (carbonic anhydrase 12): inhibitor
- MAPT (microtubule associated protein tau): biochemical pActivity 4.75
- CA14 (carbonic anhydrase 14): inhibitor
- SMN1 (survival of motor neuron 1, telomeric): biochemical pActivity 4.45
- HSD17B10 (hydroxysteroid 17-beta dehydrogenase 10): biochemical pActivity 4.4
- POLB (DNA polymerase beta): biochemical pActivity 4.72
- F2 (coagulation factor II, thrombin): biochemical pActivity 4.31
- PPO2: biochemical pActivity 7.19
- BACE1 (beta-secretase 1): biochemical pActivity 4.46
- MTNR1A (melatonin receptor 1A): cellular pActivity 4.59
- KDM4E (lysine demethylase 4E): biochemical pActivity 4.7
- PPO4: biochemical pActivity 7.19
- DNAB: biochemical pActivity 4.65
- CA6 (carbonic anhydrase 6): inhibitor
- IAP: biochemical pActivity 4.81
- ALPL (alkaline phosphatase, biomineralization associated): biochemical pActivity 4.43
- PTGS1 (prostaglandin-endoperoxide synthase 1): inhibitor; biochemical pActivity 4.26
- ADORA3 (adenosine A3 receptor): biochemical pActivity 4.65
